Organism: Mus musculus
Source: MSigDB 2026.2.Mm, GO biological process

Members (169):
Mapk9, Dvl3, Cdc42se1, Tirap, Taok1, Erbb3, Dusp3, Pja2, Pycard, Wnt7b, Mfhas1, Irak1, Il1b, Grik2, Wnt5a, Sfrp4, Nod1, Cracr2a, Mbip, Nod2, Prkn, Ager, Ceacam1, Ern2, Erbb2,
Dusp10, Hipk3, Tnxb, Trp73, Mdfi, Dvl2, Hdac3, Sh3rf1, Igf1r, Zmynd11, Unc5cl, Epha4, Dusp22, Fktn, Map2k4, Myd88, Gadd45b, Fgd4, Xiap, Ncor1, Dab2, Card9, Pafah1b1, Akt1, Naip5,
Rassf2, Wnt16, Map4k4, Ccl21b, Rnf13, Sirpa, Tlr3, Sfrp5, Hipk2, Map3k10, Taok2, Ccr7, Mecom, Traf4, Gstp3, Ptk2b, Tnf, Ephb1, Map3k1, Mdfic, Rap2a, Tnfrsf19, Nrg1, Ccdc88c, Slamf1,
Naip1, Gadd45a, Sfrp1, Cbs, Map3k5, Zfp622, Wnt7a, Sh3rf3, Cops5, Eda2r, Naip2, Trpv4, Hmgb1, Flt4, Tpd52l1, Crk, Hras, Dab2ip, Dixdc1, Naip6, Men1, Ccl21a, Tlr9, Map4k2, Cdc42,
Mapk8ip3, Taok3, Serpinf2, Klhl31, Ccl19, Mturn, Stk3, Phlpp1, Ccn2, Dnaja1, Map2k7, Nrk, Nr2c2, Cyld, Dkk1, Ltbr, Myoc, Zfp110, Per1, Tlr4, Traf6, Fcgr2b, Plcb1, Traf2, Fgf15,
Axin1, Dusp19, Mapkbp1, Tnik, Gstp1, Dact1, Trib1, Mapk8ip1, Gstp2, Tnfsf11, F2rl1, Sh3rf2, Cd27, Itch, Lmnb1, Gadd45g, App, Mapk8ip2, Map3k7, Il1a, Ern1, Nppa, Il3, Tnfrsf11a, Ptpn22,
Mink1, Marveld3, Ulk4, Ripk2, Ripk1, Pdcd4, Edar, Edn1, Fzd10, Rgs2, Gps2, Rb1cc1, Ptpn1, Aida, Prmt1, Birc7, Rapgef1, Map3k11, Sfrp2

Gene set: GOBP_REGULATION_OF_JNK_CASCADE
regulation of JNK cascade
Exact source: GO:0046328
